Organism: Homo sapiens
Source: Human Protein Atlas

Genes (120):
- ABCB1 (ATP binding cassette subfamily B member 1)
- AC009403.2
- AC213203.2
- ADAD2 (adenosine deaminase domain containing 2)
- ADAMTS18 (ADAM metallopeptidase with thrombospondin type 1 motif 18)
- ADAMTSL2 (ADAMTS like 2)
- ADGRB1 (adhesion G protein-coupled receptor B1)
- AK8 (adenylate kinase 8)
- ALDH4A1 (aldehyde dehydrogenase 4 family member A1)
- ALLC (allantoicase)
- AMOT (angiomotin)
- ANTXRL (ANTXR like)
- APOC2 (apolipoprotein C2)
- APOC4-APOC2 (APOC4-APOC2 readthrough (NMD candidate))
- ART1 (ADP-ribosyltransferase 1)
- ASCL5 (achaete-scute family bHLH transcription factor 5)
- ASPSCR1 (ASPSCR1 tether for SLC2A4, UBX domain containing)
- ATP1A1 (ATPase Na+/K+ transporting subunit alpha 1)
- ATP6V0A4 (ATPase H+ transporting V0 subunit a4)
- ATP6V0E2 (ATPase H+ transporting V0 subunit e2)
- AVPR2 (arginine vasopressin receptor 2)
- BAIAP3 (BAI1 associated protein 3)
- BEAN1 (brain expressed associated with NEDD4 1)
- BRME1 (break repair meiotic recombinase recruitment factor 1)
- C4A (complement C4A (Chido/Rodgers blood group))
- C4B (complement C4B (Chido/Rodgers blood group))
- C4orf50 (chromosome 4 open reading frame 50)
- C5orf47 (chromosome 5 open reading frame 47)
- CA6 (carbonic anhydrase 6)
- CABP4 (calcium binding protein 4)
- CACHD1 (cache domain containing 1)
- CACNA1S (calcium voltage-gated channel subunit alpha1 S)
- CALML5 (calmodulin like 5)
- CCDC158 (coiled-coil domain containing 158)
- CCDC92 (coiled-coil domain containing 92)
- CCL25 (C-C motif chemokine ligand 25)
- CDKN1C (cyclin dependent kinase inhibitor 1C)
- CFAP100 (cilia and flagella associated protein 100)
- CHRNA10 (cholinergic receptor nicotinic alpha 10 subunit)
- CLCN4 (Cl-/H+ antiporter 4)
- CMKLR1 (chemerin chemokine-like receptor 1)
- CNPY1 (canopy FGF signaling regulator 1)
- CNTD1 (cyclin N-terminal domain containing 1)
- CPNE9 (copine family member 9)
- CST1 (cystatin SN)
- CYP17A1 (cytochrome P450 family 17 subfamily A member 1)
- CYP3A7 (cytochrome P450 family 3 subfamily A member 7)
- CYP3A7-CYP3A51P (CYP3A7-CYP3A51P readthrough)
- DIS3L2 (DIS3 like 3'-5' exoribonuclease 2)
- DKK4 (dickkopf Wnt signaling pathway inhibitor 4)
- DNAH10 (dynein axonemal heavy chain 10)
- EFNA2 (ephrin A2)
- ENSG00000250424
- ENTREP2 (endosomal transmembrane epsin interactor 2)
- ESRRG (estrogen related receptor gamma)
- FBXO15 (F-box protein 15)
- FGF1 (fibroblast growth factor 1)
- FGF22 (fibroblast growth factor 22)
- FGL2 (fibrinogen like 2)
- GABRA1 (gamma-aminobutyric acid type A receptor subunit alpha1)
- GALR3 (galanin receptor 3)
- GLS2 (glutaminase 2)
- GOLIM4 (golgi integral membrane protein 4)
- GRM8 (glutamate metabotropic receptor 8)
- GSDMA (gasdermin A)
- HES5 (hes family bHLH transcription factor 5)
- HLCS (holocarboxylase synthetase)
- IL17C (interleukin 17C)
- ISM1 (isthmin 1)
- KANK4 (KN motif and ankyrin repeat domains 4)
- KCNJ5 (potassium inwardly rectifying channel subfamily J member 5)
- KIR2DL1 (killer cell immunoglobulin like receptor, two Ig domains and long cytoplasmic tail 1)
- KIR2DL3 (killer cell immunoglobulin like receptor, two Ig domains and long cytoplasmic tail 3)
- KRT82 (keratin 82)
- LGALS13 (galectin 13)
- LRCOL1 (leucine rich colipase like 1)
- LRRC10B (leucine rich repeat containing 10B)
- LRRIQ3 (leucine rich repeats and IQ motif containing 3)
- LY6L (lymphocyte antigen 6 family member L)
- MFSD6L (major facilitator superfamily domain containing 6 like)
- MGST2 (microsomal glutathione S-transferase 2)
- MRGPRG (MAS related GPR family member G)
- NSMCE3 (NSE3 component of SMC5/6 complex)
- OSBP2 (oxysterol binding protein 2)
- OSBPL5 (oxysterol binding protein like 5)
- PCBP3 (poly(rC) binding protein 3)
- PDCD1 (programmed cell death 1)
- PLB1 (phospholipase B1)
- PNLDC1 (PARN like ribonuclease domain containing exonuclease 1)
- PNMT (phenylethanolamine N-methyltransferase)
- PROX1 (prospero homeobox 1)
- RASGRF1 (Ras protein specific guanine nucleotide releasing factor 1)
- RGS14 (regulator of G protein signaling 14)
- RNF151 (ring finger protein 151)
- SCGB3A1 (secretoglobin family 3A member 1)
- SEC14L4 (SEC14 like lipid binding 4)
- SEC14L6 (SEC14 like lipid binding 6)
- SERPINI1 (serpin family I member 1)
- SLC24A3 (solute carrier family 24 member 3)
- SLCO3A1 (solute carrier organic anion transporter family member 3A1)
- SMOC2 (SPARC related modular calcium binding 2)
- SMYD2 (SET and MYND domain containing 2)
- SNORC (secondary ossification center associated regulator of chondrocyte maturation)
- SOHLH1 (spermatogenesis and oogenesis specific basic helix-loop-helix 1)
- SOX30 (SRY-box transcription factor 30)
- SPACA9 (sperm acrosome associated 9)
- SPO11 (SPO11 initiator of meiotic double strand breaks)
- STRA6 (signaling receptor and transporter of retinol STRA6)
- SUSD6 (sushi domain containing 6)
- TBC1D21 (TBC1 domain family member 21)
- TBX10 (T-box transcription factor 10)
- TMEM74B (transmembrane protein 74B)
- TMEM80 (transmembrane protein 80)
- TRBV7-6 (T cell receptor beta variable 7-6)
- TRDC (T cell receptor delta constant)
- TRDJ1 (T cell receptor delta joining 1)
- TRDJ2 (T cell receptor delta joining 2)
- TRDJ4 (T cell receptor delta joining 4)
- UBXN10 (UBX domain protein 10)
- VIP (vasoactive intestinal peptide)

Gene class: Cell line expression cluster 70: DU4475 - Unknown function
